t-SNARE
Homo sapiens, Harmonizome dataset InterPro Predicted Protein Domain Annotations

Link: https://www.ebi.ac.uk/interpro/entry/IPR010989
Set type: protein domain
Association: protein-protein domain associations by sequence similarity to domain signatures
Measurement: association by computational motif search

Genes (18):
STX11, STX2, STX3, STX10, STX1B, VTI1A, STX1A, TSNARE1, STX7, STX6, STX4, STX12, STX16, GOSR2, STX17, STX19, STX5, VTI1B
